microRNA set: FRMD4B
Species: Homo sapiens
Database: miEAA, NPInter mature

microRNAs (17):
hsa-miR-1305 hsa-miR-1323 hsa-miR-21-3p hsa-miR-219a-1-3p hsa-miR-22-3p hsa-miR-3140-3p hsa-miR-346 hsa-miR-548d-3p hsa-miR-548o-3p hsa-miR-548x-3p hsa-miR-571 hsa-miR-575 hsa-miR-587 hsa-miR-589-3p hsa-miR-607 hsa-miR-620 hsa-miR-922
